Organism: Mus musculus
Source: miEAA, miRWalk GO mature

microRNAs (2):
mmu-miR-15a-5p, mmu-miR-34b-5p

microRNA set: GO0007606 sensory perception of chemical stimulus
